# antennal lobe glomerulus VA1

Organism: Drosophila melanogaster
Source: FlyBase phenotype annotations (phenotypic class, or the anatomical structure affected)

Ventro-anterior glomerulus of the adult antennal lobe.

Genes whose perturbation gives this phenotype (4):
- Chi (Chip): Chi<e5.5> PMID:17276922
- drl (derailed): drl<R343> PMID:19369566
- fru (fruitless): fru<Δtra> PMID:15935765
- nub (nubbin): nub<2> PMID:17220884

Further genes annotated to more specific terms (7):
acj6, Bacc, ct, Dscam1, GluClalpha, kug, tup

Identifier: FBbt:00003936
Synonyms: antennal glomerulus VA1
Parent terms: is a adult antennal lobe glomerulus
Child terms with annotated genes: antennal lobe glomerulus VA1v (10)
